microRNA set: NHSL1
Species: Homo sapiens
Database: miEAA, NPInter mature

microRNAs (27):
- hsa-miR-1252-5p
- hsa-miR-1267
- hsa-miR-1297
- hsa-miR-26a-2-3p
- hsa-miR-26b-3p
- hsa-miR-29b-1-5p
- hsa-miR-32-3p
- hsa-miR-326
- hsa-miR-330-3p
- hsa-miR-361-3p
- hsa-miR-367-3p
- hsa-miR-409-3p
- hsa-miR-4310
- hsa-miR-4317
- hsa-miR-4465
- hsa-miR-452-3p
- hsa-miR-518c-3p
- hsa-miR-542-3p
- hsa-miR-548a-3p
- hsa-miR-548e-3p
- hsa-miR-548f-3p
- hsa-miR-548g-3p
- hsa-miR-548k
- hsa-miR-548n
- hsa-miR-548x-3p
- hsa-miR-877-3p
- hsa-miR-935
